841290-80-0
Homo sapiens, DSigDB

Evidence: kinase inhibitor profiling, Roche panel

Targets (14):
- IRAK1 (interleukin 1 receptor associated kinase 1): Ki 10.0 nM
- FRK (fyn related Src family tyrosine kinase): Ki 12.5893 nM
- FER (FER tyrosine kinase): Ki 12.5893 nM
- MAP3K10 (mitogen-activated protein kinase kinase kinase 10): Ki 3.98107 nM
- ROS1 (ROS proto-oncogene 1, receptor tyrosine kinase): Ki 6.30957 nM
- PDPK1 (3-phosphoinositide dependent protein kinase 1): Ki 7.94328 nM
- MAPK10 (mitogen-activated protein kinase 10): Ki 10.0 nM
- SYK (spleen associated tyrosine kinase): Ki 6.30957 nM
- SRC (SRC proto-oncogene, non-receptor tyrosine kinase): Ki 6.30957 nM
- CDC7 (cell division cycle 7): Ki 7.94328 nM
- BLK (BLK proto-oncogene, Src family tyrosine kinase): Ki 6.30957 nM
- PLK4 (polo like kinase 4): Ki 10.0 nM
- LYN (LYN proto-oncogene, Src family tyrosine kinase): Ki 12.5893 nM
- RET (ret proto-oncogene): Ki 12.5893 nM
